Organism: Caenorhabditis elegans
Source: Gene Ontology annotations
Aspect: biological process
Evidence codes: IBA biological aspect of ancestor

Genes annotated directly (1):
- rhgf-2 (DH domain-containing protein): involved in, IBA

GO term: endothelial cell migration
The orderly movement of an endothelial cell into the extracellular matrix to form an endothelium.
Identifier: GO:0043542
Parent terms: is a cell migration
